Subaortic stenosis
Homo sapiens, DisGeNET, all sources

UMLS: C0340375
Class: Disease or Syndrome

Score 0.3 or more (1):
- POMC (proopiomelanocortin)

Score 0.1 to 0.3 (16):
- BUB1 (BUB1 mitotic checkpoint serine/threonine kinase)
- BUB1B (BUB1 mitotic checkpoint serine/threonine kinase B)
- CAV3 (caveolin 3)
- FGFR1 (fibroblast growth factor receptor 1)
- MYH6 (myosin heavy chain 6)
- MYH7 (myosin heavy chain 7)
- PTPN11 (protein tyrosine phosphatase non-receptor type 11)
- BUB3 (BUB3 mitotic checkpoint protein)
- TRIP13 (thyroid hormone receptor interactor 13)
- CEP57 (centrosomal protein 57)
- ZEB2 (zinc finger E-box binding homeobox 2)
- MED13 (mediator complex subunit 13)
- TAB2 (TGF-beta activated kinase 1 (MAP3K7) binding protein 2)
- WDPCP (WD repeat containing planar cell polarity effector)
- IFIH1 (interferon induced with helicase C domain 1)
- MYLK2 (myosin light chain kinase 2)

Score below 0.1, mostly text-mined (2):
KMT2A TXN
